testosterone 6-beta-hydroxylase activity
Canis lupus familiaris, Gene Ontology annotations

Catalysis of the reaction: O2 + reduced [NADPH--hemoprotein reductase] + testosterone = 6beta,17beta-dihydroxyandrost-4-en-3-one + H+ + H2O + oxidized [NADPH--hemoprotein reductase].

Identifier: GO:0050649
Synonyms: testosterone 6b-hydroxylase activity
Parent terms: is a steroid hydroxylase activity
Aspect: molecular function
Evidence codes: IBA biological aspect of ancestor; IDA direct assay; IEA electronic annotation

Genes annotated directly (5):
- LOC119876349 (cytochrome P450 3A12-like): enables, IBA; IEA
- LOC119875773 (cytochrome P450 3A12-like): enables, IBA; IEA
- A0A8I3PP56: enables, IEA
- CYP3A12 (cytochrome P-450 3A12): enables, IDA PMID:10620362; IBA; IEA
- LOC119868939 (cytochrome P450 3A12-like): enables, IBA; IEA
